# KDM4B (lysine demethylase 4B)

Organism: Homo sapiens
Source: ChIP-Atlas target genes
Method: ChIP-seq peaks within 1 kb of the transcription start site, averaged over public experiments; at most 1,000 genes are listed

Genes ranked by mean peak score (1000):
MTRNR2L2, NPAS4, MTRNR2L8, IQSEC3, XKR7, SP2, RAB5B, HTR5A, SKA2, PRR11, POLDIP3, SIRT4, SP1, RFX1, SPATC1L, WDR74, TOP3B, STX16, NDUFS3, KBTBD4, TOM1L2, DRC3, DNM2, WDR24, NUP214,
MED15, AGPAT1, TDRKH, NLK, WASHC2C, CELSR3, GLRA1, C19orf53, L1CAM, CIC, TMEM60, PHTF2, LRCH4, FBXO24, PPIL2, EIF2AK3, PRRG2, NOSIP, ZNF687, RPS7, FAM8A1, MED23, NUF2, DOLPP1, HBP1,
MAF1, P4HB, HNRNPUL1, ZNF143, SF3A3, ANP32E, G3BP1, DMAP1, ARRDC4, TEPSIN, NDUFAF8, HNRNPL, EVI5L, HOXB9, CPLX2, CDK5RAP1, TTI2, DCAF7, RPL37, HNRNPC, STIP1, SNRPE, PPP2R5B, ANKHD1-EIF4EBP3, ANKHD1,
MRPS31, NME1-NME2, NME1, EPHA10, STOML2, CCAR2, RAB37, TOMM40, UBE2C, STMP1, BRIP1, ARID4A, MRPL20, PANK3, RARS1, ZNF740, CSAD, AP3M2, OSBP, ATP5F1B, RPS20, DCTN4, AQR, USP30, MRPL40,
HIRA, VIRMA, KHSRP, GATAD2A, ZNF384, NMNAT1, LZIC, AP2A1, ZMPSTE24, SPAG7, UBE2Q1, NUP107, MTERF1, ADARB1, LMAN2, BARHL1, GPR108, MTOR, C6orf89, HEXA, JRK, MRPS18C, HELQ, USPL1, HMGB1,
TMEM242, KCTD5, H4C12, ZNF165, TCERG1, RUVBL1, YJU2, MRPL21, IGHMBP2, PRADC1, CCT7, ZBTB45, MTIF2, MTF2, WASHC2A, SNAP25, FRYL, DCAF10, LAMP1, GLRX5, BMS1, SNRNP200, GTF2H2, UBB, MRPL16,
CCZ1B, DCP1A, FRA10AC1, RTEL1, PRAME, H2AZ2, IFT27, UQCC4, COPS7B, TBC1D10B, MYL11, SLX1B, SLX1A, BOLA2B, BOLA2, TOP2A, BMAL1, ZSCAN9, JUP, KPNB1, CNOT1, TRIP4, TEFM, SSBP1, SRGAP2,
RUMY1, IPO4, TEDC1, MFAP3, GOSR2, FAM114A2, SPTLC2, ZSCAN25, JUNB, KAT6B, BOLA2-SMG1P6, UBE2L3, STAT3, GTF2H2C, SNRPB, BCL2L1, AP3S2, TRUB2, COQ4, H1-2, RAB11A, POLR2J3, AURKAIP1, ALKBH7, POLR2C,
SEC11A, TMEM208, FBXL9P, FBXW2, SLC25A25, NAIF1, HPCA, ZSCAN12, SNRPB2, NFKBIL1, DR1, ATP6V1G2, DDX1, YBEY, MCM3AP, NCDN, KIAA0319L, ING3, SF3B6, NOL7, FAM228B, HMGN1, TACO1, BCAS3, MPV17L2,
C12orf57, PPIP5K2, INTS12, GSTCD, GIN1, DPH7, MUL1, LTN1, DPY19L4, LUC7L2, INTS4, TTC17, GTF2H2C_2, INTS1, RBM27, RPS21, TTC4, MTF1, PSMD6, TBL3, MRPL53, KDM1A, METTL9, FRS2, TMEM230,
RHOT2, ABHD2, FAM227B, DTWD1, NRL, TMEM101, KRR1, TMEM160, TRIM45, AAR2, DSTYK, PRKACA, POMP, CTR9, ZNF846, UNC80, LENG1, MTMR9, H4C3, EIF1AD, BANF1, RNF5, KATNB1, PSMD11, USP32,
MRPL44, RRP15, PXMP4, NEURL2, CTSA, CTNNB1, WDR36, ST3GAL2, ROMO1, NFS1, GTF2H3, EIF2B1, TPRKB, PSMF1, SDHAF3, LRRC59, DPP8, SLC35A3, TCF19, CCHCR1, NFYC, UBE2I, PRPF40A, MGAT1, TMCO1,
USF3, DDX23, CHGB, KLHL20, RMND5A, CNOT3, YKT6, TNRC6A, NSA2, GFM2, UBALD2, SUPT7L, SLC4A1AP, GOT1, DCUN1D4, GET4, LRRC47, PEX3, ADAT2, ACTL6A, MKRN3, TTF1, ZSCAN22, PPP5D1P, MVD,
EXOSC3, CALM3, H4C11, SAR1B, OSBPL11, TANGO2, ARVCF, GABPA, ATP5PF, CNPY3, MAPK8IP2, NGDN, ZNF721, PIGG, CGGBP1, C17orf75, TMEM186, SOD2, PMM2, VPS33A, HIKESHI, SLF1, KIAA0825, OGDHL, RGL2,
INO80B, HINT2, LDAH, ANP32A, DPM3, ZNF77, GTF3C3, ALKBH3, SEC22B, ZSWIM3, MTMR12, ACOT8, TOR1AIP1, NR1H2, CELF1, STK40, DNAJC24, DCDC1, ZBTB5, YAE1, RBBP5, SLX9, TOMM22, ZC3H10, HAGH,
FAHD1, ENSA, OPA1, UBC, ARL6IP6, APPBP2, ADPRS, RMDN2, ABCB8, SNAP47, RALA, JMJD4, EDC4, RFWD3, NDUFS7, NDUFB7, LHFPL5, ZNF202, STX18, RPL15, NKIRAS1, MRPS34, EME2, CRKL, PRMT1,
VPS25, TEX10, KAT7, MARCHF8, DCAF11, KLHL12, FAM149B1, ECD, TANK, PPIL1, SVOP, TTC14, C18orf21, MAP3K3, PEX12, GOLPH3L, ZNF668, ZNF646, TMEM94, RAB4B, CHD6, ZNF251, THUMPD3, SEC13, TATDN3,
PPP1R11, NSL1, TRDMT1, RGPD2, RGPD1, ZSWIM4, SRP68, SELENOH, CDKL3, PROSER3, NUP54, HSPB6, ARPP19, ATXN7L2, RBM42, TEX14, RSPH3, RAD51C, PLD3, MRPL27, EME1, EDC3, C19orf47, SHKBP1, HERC3,
PCBP2, ASB6, ZBTB37, LARP1, GREB1, ERLEC1, ASB3, ZBTB43, STT3A, RBSN, MTMR4, HMGCS1, MRPS33, YIF1A, ACTR3, PAFAH2, INO80C, ERCC6L2, TAF1C, COMMD2, DMTF1, ZNF775, MANBAL, PRKAR1B, THOC5,
RNF103-CHMP3, TMEM129, TACC3, PTPRN, MAN2C1, COPZ1, CCNC, SLC24A1, INTS14, ANK1, VMA12, POLDIP2, LSM5, FIZ1, TVP23B, ZNF180, CREBRF, GRM1, MRPL58, SST, PRDX1, MRPS23, TRAF2, SLC30A6, KNOP1,
KANSL3, RBM48, PEX1, LRRC37A3, IDH3B, TUBB4B, RNF6, PIK3R3, MRPL24, HSP90B1, HGS, H2BC11, H2AC11, ARL16, MRPL39, CNEP1R1, FLAD1, IARS1, TBP, PSMB1, LZTR1, CYB5R4, BABAM1, PPP6R3, STMN3,
TSLIG3B, MNAT1, GTF2H4, PLEKHM3, ZNF425, ZNF398, FBH1, ANKRD16, ALG10, LEMD2, PGP, SPSB3, SCAND1, ZKSCAN4, SPRYD3, ZNF26, FANCD2, COMMD9, VPS45, FMC1-LUC7L2, MXD1, TBL1X, CIART, AGK, NMT1,
DCAKD, SCFD1, GTF3C5, AARS2, NOC3L, BOD1L1, ZNF3, UTP23, GALK2, RPS3A, PDCD2, INCENP, GOLGA1, TMEM222, NPPB, LAMTOR5, PIK3CA, THAP7, BRF2, ZC3HC1, KDM4B, UCHL5, RO60, GPANK1, CSNK2B,
UNG, SEL1L, CCDC59, RING1, ING4, TOM1, TSSC4, ZNF574, TRMT2A, RANBP1, MAPK1, MON1B, VPS37B, NR1H3, ACP2, NDUFAF5, ESF1, VTA1, SCRN3, SCNM1, NMBR, LYSMD1, CIRSR, ROGDI, EIF2D,
ZC3H6, VPS26C, H1-4, DNAJC2, TSSK6, SMG7, SERBP1, NDUFA13, PODNL1, MCRS1, DCAF15, AFF4, GPR137, COPS2, TUT1, SLC46A3, FZD1, DRG2, RMND1, RCOR3, DCPH1, C8orf33, SRSF6, OSBPL9, TBPL1,
CCNL1, ZBTB4, POLR2A, SLC12A5, C16orf95, AP1G1, TTBK2, PBLD, HNRNPH3, HES3, EXOC2, GBA1, SDF2L1, GBF1, ZNF524, ZFYVE21, XRCC3, BIRC6, CETN3, TOMM5, ZNF579, GDAP1, DTD2, ARHGEF12, H4C15,
H4C14, ZNF316, PRR3, PRPF6, GNL1, TMEM45A, RIOK1, CAGE1, UBE2J2, ISOC2, TAF13, ACBD3, ZNF23, GRK6, ZBED8L, ATF7-NPFF, ATF7, SMN2, SMN1, IRF9, EXOSC4, SNRPD1, RBM28, SH2B1, CSTF1,
AURKA, GRPEL2, DDOST, YME1L1, ZNF391, ZKSCAN5, VWC2L, RNF43, ZNF654, ZNF485, PDK2, FCF1, AREL1, STX4, NUP153, SLC33A1, APPL2, GOSR1, NAPA, MDM4, CYREN, PSMD9, HPD, RINT1, RBM45,
EXD2, DDX18, TSG101, CALM2, ALG10B, METTL17, SLC35E2A, VPS53, RPS19, ZBTB3, TRNAU1AP, SSR3, PARL, OS9, OPA3, HNRNPH1, TMA16, PRMT5, SPNS1, TMEM33, C1orf74, ATP5F1E, TBC1D19, POC5, TOB1,
TIGD1, EIF4E2, CHRNB2, TIGD6, SRCAP, NIP7, LOC730183, HMGXB3, EPN1, COG8, UBE2G2, NECAP2, CYTH2, IFT56, PAN2, SRGAP2B, MPHOSPH10, MCEE, RUMY4, RUMY3, ZNF800, MED18, RPGRIP1L, FTO, SRFBP1,
PRR14, OVCA2, EIF3G, BCL2L2-PABPN1, BCL2L2, TSC2, NTHL1, EEFSEC, ASXL1, UTP3, LDHA, CLNS1A, AKR1E2, MRPL3, ZNF593, ZKSCAN1, UBL5, C1orf232, TIMMDC1, P2RX6, ZBTB12, KMT5C, WDTC1, SYVN1, GATAD2B,
ZNF787, UGGT1, SLC39A13, TTC33, GEMIN8, FBXO11, PGGT1B, MRPS15, CUTA, TUBD1, SUMF1, RPS6KB1, TMEM41A, KMT2E, FARSA, ARPC3, UNC50, COA5, TRMU, DDX19A, HLTF, ELOC, AP5Z1, ZNF570, ZNF569,
RTF2, CHGA, NBEAL2, HDGFL2, RPL5, NUP155, MTRF1, ARL14EP, PHACTR2, CPPED1, MEMO1, KCNH6, PALB2, DCTN5, SCAF11, RANBP2, CDKN3, ZNF35, TRMO, ZBTB20, MCOLN1, YPEL2, RPL29, MOB4, PPM1B,
SP3, PGRMC2, GATAD1, SMARCD2, SERP1, PPP2R5A, NDUFA12, MVK, EIF2A, PAIP2B, GATB, TAF6L, PMPCB, TLN1, NCAM2, CREB3, COX16, WDR55, UBL7, JPT1, FOXN2, ZCCHC9, SRP14, FRG1, DHX8,
YARS1, S100PBP, RAB5IF, WDR37, ORC4, MBD5, ITGB3BP, EFCAB7, UQCC6, AK2, SMG8, PC, MBTPS2, DDX46, RIMOC1, RRAGC, H2BC17, H2AC17, SLC25A51, KANSL1, LAPTM4A, TUFM, SARNP, ORMDL2, ABCC6,
HOMEZ, HEATR5A, TAMM41, PGBD5, REXO4, BLOC1S1, FAM133B, ANAPC15, AGO3, UBE4A, SEC14L1, NBPF1, MMUT, CENPQ, TAF12, EIF3M, WDR48, TNPO3, SCN11A, PSMA6, DNAJC6, WTAP, RUSF1, PHF19, ZCCHC4,
VPS16, PCED1A, CCZ1, SFXN5, TXN2, TECPR1, RABGGTA, E2F3, XPO1, SCO1, ADPRM, UVRAG, RPF2, NCOA4, YIPF2, TIMM29, LCA5, KLHL25, PDE1C, PDCD6, MITD1, EBAG9, SEC24C, MMADHC, AHCYL1,
KAT8, CDC25C, H2BC12, H2AC12, XTBD1, ZNF394, SHC1, CYLD, CKS1B, TAOK1, PWWP2A, NAA20, GFM1, XRN2, DHX40, ZNF696, TPX2, OTUD7B, OTUB2, TPD52L2, NDUFAF1, SLC7A6OS, PRMT7, BZW2, ANKMY2,
TNRC6B, KAT5, DBNL, BRIX1, SLC39A3, METTL6, EAF1, VPS52, RPS18, WDR25, WARS1, TPR, SLC35H1, ODR4, E2F4, DCAF4, UBA52, KMT2D, TM2D1, DHDDS, CCNL2, PRRC2B, TMEM218, PPIG, MARCHF7,
REXO5, PPP1R8, ERI2, E2F6, NUDT13, IMPACT, DNAJC14, PABPN1, YWHAG, WDR11, IFT70A, TOMM6, SART1, REPIN1, ATG9A, ANKZF1, TSFM, MMP24, MAGOH, DROSHA, CHRM4, C5orf22, MRPS18A, HSP90AB1, ISY1-RAB43
